# Beta-catenin phosphorylation cascade

Organism: Homo sapiens
Source: Harmonizome dataset Reactome Pathways 2014
Set type: pathway

Genes (17):
AMER1 APC AXIN1 CSNK1A1 CTNNB1 FRAT1 FRAT2 GSK3B PPP2CA PPP2CB PPP2R1A PPP2R1B PPP2R5A PPP2R5B PPP2R5C PPP2R5D PPP2R5E

Link: http://www.reactome.org/PathwayBrowser/#/R-HSA-196299
